PMC9314400-41467 2022 31950 MOESM12 ESM.xlsx-C2FB non-DM DEGs-Unnamed 0 DMPK
Homo sapiens, Enrichr library Rummagene kinases

Study: PMC9314400
Set type: gene sets mined from supplementary tables of open-access papers
Resource: https://rummagene.com/

Genes (568):
ABLIM1 ACTA2 ACTB ACTG1 ACTG2 ADAMTS1 ADAMTS4 ADGRL3 ADH1A ADH1B ADH1C AEBP1 AHNAK AHNAK2 AIF1L AKAP9 AKIRIN1 ANGPT2 ANGPTL1 ANGPTL4 ANK2 ANP32B ANXA2 ANXA2P2 AOC3
APCDD1 APOC1 APOD APOE APOLD1 ARHGAP20 ARHGAP28 ARHGDIB ARID5A ARID5B ARPC1B ASPH ATF3 ATP1A2 ATP2B1 ATP5F1E ATP5F1EP2 AXL B3GLCT BAX BAZ2B BBLN BBX BCL6 BCLAF1
BEX4 BGN BHLHE41 BLVRB BMPER BRI3 BST2 BTD BTG1 BTG2 BTG3 C1QTNF1 C1QTNF7 CA3 CA4 CAB39L CALD1 CAMK2N1 CAT CAV2 CAVIN1 CAVIN2 CAVIN3 CCDC71L CCDC80
CCDC85B CCL2 CCL8 CCN1 CCN2 CCN5 CCND1 CCNG2 CD248 CD276 CD320 CD34 CD63 CD79B CD81 CD9 CDA CDC42EP4 CDKN1A CEBPB CEBPD CERCAM CES1 CES1P1 CFD
CFH CFL2 CILP CITED2 CKB CLTA CLU CMKLR1 CNN1 COL14A1 COL15A1 COL18A1 COL1A1 COL1A2 COL3A1 COL4A2 COL4A5 COL6A3 COLEC12 COMP COPRS CPE CRABP2 CREB5 CRELD1
CRIP2 CRISPLD2 CRLF1 CRYAB CSRNP1 CSRP1 CSRP2 CSTB CTHRC1 CTSK CXCL14 CXXC5 CYCS CYGB CYP4B1 DCXR DDB2 DDX17 DDX21 DDX24 DDX3X DDX5 DEFB1 DENND2B DHRS3
DLX5 DNAJA1 DNAJB4 DNM1 DPT DST DUSP1 DUSP8 DYNLL1 ECHDC2 EDIL3 EEA1 EEF1B2 EEF1D EFEMP1 EGR1 EGR2 EGR3 EIF1B EIF2AK2 ELL2 ELN EMP1 EMP3 ENC1
ENDOG ENO1 EPAS1 EPHA3 ERRFI1 EZR F10 F2R F8 FAM174C FAP FAS FBLN1 FBLN2 FBLN5 FGF10 FGFR1 FHL1 FIBIN FILIP1L FKBP5 FOS FOSB FOSL2 FST
FXYD5 FXYD6 FXYD6P3 G0S2 GABARAPL1 GABARAPL3 GADD45A GADD45B GADD45G GAS1 GAS6 GAS7 GATD3 GBP1 GBP2 GBP3 GLIPR1 GLUL GOLGB1 GPM6B GPNMB GPX1 GPX3 GPX4 GSTM1
GSTM3 GSTM5 GYPC HAS2 HBA1 HBA2 HBB HBD HCFC1R1 HES1 HEXIM1 HEY1 HIBADH HNRNPA0 HOOK1 HSD11B1 HSPA1B HSPB6 HSPG2 HTRA1 ID2 ID4 IER2 IER5L IFIT3
IFITM2 IFITM3 IGF1 IGFBP2 IGFBP5 IGFBP7 IGSF21 IL17RC INAFM1 INTS6 IRF1 IRF2BP2 ITGA5 ITGB5 ITGBL1 JUNB JUND KANK2 KCNE4 KCTD12 KHDRBS3 KLF2 KLF4 KLF5 KLF9
LAMA2 LAMB2 LAYN LDLR LEPR LGALS1 LGALS3 LGI4 LIFR LMO2 LMOD1 LPAR1 LRP1 LRRC17 LRRC32 LRRN3 LTBP2 LTBP4 MAF MAFF MAGED2 MAP1A MAP1LC3B MAP1LC3B2 MAP9
MAPK10 MARCKSL1 MAT2A MBNL1 MCL1 MDK MEF2C MEIS2 MEOX1 MFAP4 MFAP5 MGP MIDEAS MLF1 MME MMP2 MRPS6 MT1X MT2A MYADM MYH11 MYL9 MYLK MYO5B MYOC
MZT2A MZT2B N4BP2L2 NACA NAMPT NAV3 NBN NCOA7 NDRG2 NDUFS6 NEURL1B NEXN NFIL3 NFIX NFKBIA NFKBIZ NFYB NHERF2 NHSL2 NKTR NLGN1 NME4 NOP53 NOVA1 NPC2
NPM1 NPNT NR2F2 NR4A1 NTS ODF2L OLFML2A OLFML2B OSR1 PALLD PARM1 PCDH18 PCDH9 PCOLCE2 PCSK1 PDGFRA PDGFRB PDK4 PDLIM3 PDLIM5 PDZRN4 PEMT PER1 PERP PFDN5
PGF PGRMC1 PHGDH PHLDA1 PHLDA3 PI15 PI16 PIM1 PKDCC PLA2G2A PLA2G5 PLEC PLN PLP2 PLPP3 PLSCR4 PLXDC2 PMEPA1 PNISR PNRC1 PPDPF PPL PPM1L PPP1CB PPP1R12A
PPP1R12B PPP1R14A PPP1R15B PRELP PROCR PRP4K PRRX1 PRRX2 PRXL2A PSAP PTCHD1 PTEN PTGDS PTGER3 PTGS2 PTN PTPRS PXDC1 PYCARD RACK1 RARRES1 RASD1 RBBP6 RBM3 RBMS3
RBPMS RCAN2 RERGL RGS5 RGS7BP RHOB RHOBTB3 RND3 ROBO3 RRAD RTN4 S100A10 S100A11 S100A13 S100A4 S100A6 S1PR3 SARAF SAT1 SAV1 SBDS SCG2 SCP2 SEC11A SELENBP1
SELENOP SEMA6A SERPINE1 SERPINE2 SERPINF1 SERPING1 SERTAD1 SERTAD4 SESN1 SFRP1 SFRP2 SFRP4 SH3BGRL3 SHC2 SHOX2 SIRAL2 SIX1 SLC19A2 SLC22A3 SLC25A37 SLC38A2 SLC7A2 SLITRK4 SLMAP SLPI
SMARCA1 SMIM3 SMOC1 SMTN SNX9 SOCS3 SOD2 SOD3 SON SORBS2 SORT1 SPARCL1 SPATS2L SPON2 SPRY1 SPTBN1 SRSF7 SSR3 SULF1 SYNE1 SYNPO2 TAF1D TFPI TGFB1 THBS2
TIMP1 TIMP2 TIMP4 TIPARP TLE4 TLE5 TMEM100 TMEM140 TMEM150A TMEM176B TMEM37 TMSB10 TMX4 TNFRSF12A TNFSF10 TNXA TNXB TOMM7 TOPORS TPM1 TPM2 TPT1 TPT1P8 TRIB1 TRIM47
TRIM9 TSC22D3 TSHZ2 TSPAN3 TSPAN4 TSPAN8 TSPO TSPYL2 TUBA1A TUBA1B TWIST1 TXN TXNDC16 TXNIP TYMP UAP1 UBA52 UBALD2 UBC UBE2B UBE2D3 UGCG UQCRB VAMP5 VCAN
VEGFB VIT VMP1 VWF WEE1 YBX1 YPEL3 ZBED3 ZBTB16 ZFAND5 ZFP36 ZFP36L1 ZFP36L2 ZMAT3 ZNF503 ZNF704 ZRANB2 ZYX
